mitochondrial crista junction
Candida albicans SC5314, Gene Ontology annotations

A tubular structure of relatively uniform size that connects a mitochondrial crista to the mitochondrial inner boundary membrane.

Identifier: GO:0044284
Synonyms: crista junction; cristae junction
Parent terms: is a organelle membrane contact site; part of mitochondrial inner membrane
Aspect: cellular component
Evidence codes: IBA biological aspect of ancestor; IEA electronic annotation

Genes annotated directly (3):
- CAALFM_CR07370WA (uncharacterized protein): located in, IEA
- CAALFM_C105490CA (uncharacterized protein): is active in, IBA
- CAALFM_C111760CA (uncharacterized protein): is active in, IBA
